Disease: Staphylococcal toxic shock syndrome
Species: Homo sapiens
Database: DisGeNET, all sources
UMLS: C3714602
Class: Disease or Syndrome

Score below 0.1, mostly text-mined (28):
- TST (thiosulfate sulfurtransferase)
- SETBP1 (SET binding protein 1)
- SEA (S13 erythroblastosis (avian) oncogene homolog)
- SLC9A6 (solute carrier family 9 member A6)
- IL10 (interleukin 10)
- IL17A (interleukin 17A)
- TRBV20OR9-2 (T cell receptor beta variable 20/OR9-2 (non-functional))
- TNF (tumor necrosis factor)
- TST1 (Tuberculin skin test reactivity, absence of)
- ALB (albumin)
- CASR (calcium sensing receptor)
- EDNRB (endothelin receptor type B)
- EPHB2 (EPH receptor B2)
- FN1 (fibronectin 1)
- FUT2 (fucosyltransferase 2 (H blood group))
- IFNG (interferon gamma)
- IL1B (interleukin 1 beta)
- IL6 (interleukin 6)
- CXCL8 (C-X-C motif chemokine ligand 8)
- LAMA2 (laminin subunit alpha 2)
- MAPK1 (mitogen-activated protein kinase 1)
- CCDC6 (coiled-coil domain containing 6)
- MYOM2 (myomesin 2)
- AGR2 (anterior gradient 2, protein disulphide isomerase family member)
- SUMF2 (sulfatase modifying factor 2)
- IL23A (interleukin 23 subunit alpha)
- CCL28 (C-C motif chemokine ligand 28)
- MAVS (mitochondrial antiviral signaling protein)
